Transcription factor: ABF4 (ABRE binding factor 4) (part 1 of 2)
Species: Arabidopsis thaliana
Database: UniBind robust binding sites
Method: ChIP-seq peaks with a well-placed motif match, within 1000 bases of a transcription start site

Genes with a site, most supported first (5362):
DCL1, LHY, KCS1, MIR165a, AT1G01240, AT1G01250, AT1G01305, ETC1, AT1G01390, TBL25, ACS2, AT1G01490, ASG4, AT1G01540, BPS1, PIP1C, AT1G01630, ATAF1, AT1G04043, AT1G01830, AT1G01840, AT1G02030, SPL8, AT1G02067, HFR1,
AT1G02590, AT1G02600, AT1G02610, AT1G02660, AT1G02670, AT1G02700, AT1G02813, AT1G02816, NLA, AT1G03030, AT1G03040, AT1G03050, SPI, MCCA, RAB28, AT1G03220, AT1G03290, AT1G03440, NET3A, AT1G03520, PSB27, AT1G03620, POR C, GRXS13, ABCI19,
AT1G03982, AT1G03990, AT1G04000, PSAT1, BARD1, ABCC5, KCS2, RPS15, AT1G04320, AT1G04500, KAB1, AT1G04770, TUA4, AT1G04830, SPS3F, AT1G04985, AT1G04990, MAPKKK18, AT1G05340, AT1G05350, KMS2, NTMC2T2.1, UGT75B2, CALS1, UGT74E2,
AT1G05870, SKIP16, AT1G06120, AT1G04453, ARA-2, TPS7, PDS1, PSBP-1, GAUT6, AT1G07080, AT1G07128, STN1, MAPKKK13, AT1G07175, NDA1, AT1G07210, UGT71C4, AT1G04573, HAI2, AT1G07470, AT1G07480, AT1G07500, ftsh10, AT1G04593, TRFL2,
AT1G07590, MT1A, AT1G04607, PLL5, AT1G07650, ECA4, AT1G07750, AT1G07760, AT1G07870, AT1G07930, NF-YC10, AT1G07985, AT1G08040, LIG1, VPS41, AXS2, CPNIFS, ENODL18, THA1, PGSIP5, BIP3, RBOHB, AT1G09176, SARA1A, CRT1b,
GolS3, AT1G09470, AT1G09480, iPGAM1, XBCP3, PUP16, AT1G09870, RAS1, AT1G09980, BCAT-2, AT1G10090, AT1G10150, SK18, AT1G10280, AT1G10350, AT1G10400, AT1G10410, PRIN2, AT1G04803, AT1G10530, PUB18, AT1G10590, AMSH2, AT1G10640, AT1G10740,
SEX1, FD1, AT1G11170, AT1G11175, SCAMP2, AT1G11210, AT1G11230, AT1G11330, AT1G11380, AT1G04873, SS3, AT1G11785, ADT1, GLX1, SRS, AT1G04913, AT1G11880, SEC22, AT1G11960, AT1G11970, AT1G12030, AT1G12120, AT1G12130, FMO, ACR8,
PEPKR1, AT1G04963, AT1G12600, RPF1, AT1G12800, AT1G12990, CYP71B2, AT1G05007, AT1G13640, AFP2, AT1G13820, AT1G13825, AT1G13830, AT1G14010, AT1G14020, AT1G14200, AT1G14205, SBH2, AT1G14345, AT1G05067, AT1G05073, UTR3, AT1G14430, MIOX1, THH1,
AT1G14600, GAI, AT1G15060, LPP2, AT1G15140, AT1G15150, AT1G15165, AT1G15170, AT1G15175, AT1G15180, AT1G15320, AT1G15330, MBD10, GLYI4, AT1G15420, AT1G15430, BOR4, AT1G05193, AT1G15730, AT1G15740, AT1G05207, LHCB6, AT1G15825, AT1G15830, ADAP,
WAKL4, AT1G16290, GAPCP-2, SR45, AT1G05247, AT1G16630, AT1G05257, UP6, AT1G16740, VHP2;2, AT1G16790, AT1G16850, AT1G05283, SPS2, CYP72C1, UBP15, CAT8, JAZ5, TRFL3, HAB2, EBS5, AT1G18270, AT1G18280, AT1G18310, AT1G18320,
BEE1, AT1G18460, AT1G18550, AT1G18560, MYB51, AT1G18610, AT1G18740, AT1G18770, AT1G18773, AT1G18820, AT1G18830, AT1G18900, AT1G18940, AT1G19000, AT1G19110, AT1G19140, Lhca6, AT1G05473, JAZ1, AT1G19210, ARF19, AT1G05497, AT1G19310, BES1, AT1G19490,
AT1G19530, AT1G19650, AT1G19660, CLH1, AT1G19680, AT1G19720, AT1G19840, AT1G19860, iqd32, AT1G19970, AT1G19980, AT1G20030, AT1G05527, AT1G20070, AT1G20100, AT1G20110, AT1G20170, AT1G20180, ERD10, AT1G20460, HMGB3, AT1G20823, AT1G20870, AT1G20875, AT1G20890,
AT1G05617, AT1G21050, IGMT1, MIR5999, AT1G05633, IGMT4, AT1G21350, AT1G21400, SKP2A, AT1G21440, AT1G21510, AT1G21590, AT1G21660, AT1G21670, AT1G21680, PDIL1-1, AT1G21770, AT1G21780, AT1G21790, p24delta5, AT1G21920, AT1G21950, TGA3, AT1G22160, UGT85A2,
UGT85A5, AT1G22403, AT1G22430, AT1G05747, AT1G05757, AT1G22510, AT1G22600, MYB3, SUC2, GI, AT1G22850, AT1G22860, AT1G22930, FRO3, AT1G23070, PGM3, GH9B6, GGT1, AT1G23340, AT1G23440, AT1G23710, AOR, AT1G23750, RSZ21, AT1G05843,
AT1G05847, AT1G23995, AT1G24160, SEP3, AT1G05863, EMB2421, AT1G24530, AT1G24600, AT1G25277, AT1G25422, AT1G05963, BBX15, TEM1, VTI1B, AT1G26690, AT1G26761, AT1G26790, AT1G26795, AT1G26930, KDR, AT1G27050, AT1G27150, NTF2A, HK3, AT1G27330,
AT1G27350, IRX9-L, SAT32, ATCSA-1, MAP65-8, AT1G27930, DYL1, LCR31, ERF11, AT1G28395, AT1G28530, AT1G28540, NUDX15, AT1G29000, AT1G29060, AT1G29070, AT1G29310, ERD2, COR314-TM2, COR413IM1, AT1G29670, CAB1, PDH-E1 BETA, AT1G30130, AT1G30290,
AT1G30300, AT1G30320, ERD4, AT1G30630, AT1G30640, AT1G30660, AT1G30690, AT1G06373, PUP4, AT1G31040, AK-HSDH I, AT1G31255, AT1G31258, LBD4, NFD4, SGR2, BRX, AT1G06473, AT1G06483, PRK, AT1G06527, ATS1, HSFA1D, AT1G32410, FdC2,
AtLEA4-1, MYC2, AT1G32650, NAC13, GBSS1, GTL1, AT1G33590, AT1G33600, EPF2, AT1G34420, AT1G34630, AT1G06867, U1.14p, ANNAT1, AT1G35780, AT1G42440, BZIP60, RAP2.6, AT1G43580, AT1G43600, AT1G07177, AT1G43610, FBP, AT1G07237, AT1G44080,
CYCA1;1, ALDH3H1, ILL6, CH1, Lhca5, AT1G46554, RAP2.1, AT1G47130, AT1G07323, AT1G47530, AT1G47970, AT1G48100, DGAT3, AGO1, HON5, AT1G48830, AT1G48840, NUC-L1, AT1G48953, AT1G48960, AT1G49000, AT1G49032, AT1G49500, AT1G07573, CXE5,
AT1G49730, AT1G49830, AT1G49832, AT1G49870, AT1G07603, AT1G50000, TUA2, AT1G50020, AT1G50290, AT1G50575, AT1G50580, AT1G50630, AT1G51130, FBH3, AT1G51210, AT1G07733, AT1G07737, AT1G51400, AT1G51402, AT1G51430, Y14, 4CL1, DOF1, AT1G07773, AT1G52155,
AT1G07787, AT1G52220, PSAH2, AT1G07803, AT1G52325, AT1G52330, AT1G52342, AT1G52343, AT1G52347, AT1G52565, AT1G52590, AT1G52600, AT1G52615, AT1G52618, IAA6, AT1G52855, AT1G07843, NAC019, AT1G52905, SPA4, AT1G53163, AT1G07873, AT1G53180, TLP7, AT1G53400,
AT1G53460, MSL4, AT1G53560, MSRB1, PME1, AT1G54095, ALDH7B4, AT1G54110, RSH3, NF-YA5, AT1G54200, AT1G07957, EIF4A-2, AT1G54500, TLP18.3, FRUCT5, AT1G55140, RH20, AT1G55152, AT1G55160, PLDEPSILON, PRA7, AT1G55210, AT1G55265, AT1G55340,
TBP2, AT1G55525, AT1G55530, AT1G55550, PSAG, AT1G55673, AT1G55675, AT1G55690, NAC1, AT1G56040, AT1G56045, AT1G56080, AT1G56085, AT1G56150, AT1G56165, NF-YC2, EMB1303, AT1G56220, SAR1B, CRT1a, SVB, GolS2, AT1G56660, AT1G57540, Cand1,
ZW9, ZF14, RXW8, AT1G08257, CW9, PUB19, AT1G60200, ARPC3, FED A, AT1G61065, FBS1, AT1G61370, LHCA3, AT1G61780, AT1G61790, AT1G61795, APR2, AT1G62310, AT1G62370, AT1G62420, AT1G08553, ANAC026, BETA-VPE, NG1, SCO1,
AT1G62780, AT1G62790, AT1G08573, CuAO1, AT1G62870, AT1G63240, AT1G63290, CYP86A7, AT1G63840, AT1G63860, AT1G63880, DAL1, AT1G64050, AT1G64065, MAKR2, AT1G08663, AT1G64255, AT1G64385, RHD1, AT1G64460, AT1G64618, AT1G64620, CYP89A5, Hrd1B, ECI1,
AT1G65690, AT1G65830, TPX1, AT1G66130, BGLU22, CML23, PXMT1, MIR163, LIG6, AT1G66890, AT1G08883, TRM22, DIN9, LBD40, AT1G67300, AT1G67310, AT1G67360, AT1G67365, AT1G67590, AT1G67785, AT1G67792, AT1G67880, POD1, ATTPS6, AT1G68140,
BBX27, AT1G08973, AT1G68300, AE7, AT1G68440, AT1G68470, KCS6, AT1G68620, AT1G68670, AT1G68680, AT1G09007, RTFL15, MGP3, AT1G69000, BIM2, AT1G09047, AFP1, PDCB4, WRKY57, CM3, AT1G69460, AT1G69470, AT1G69480, EXPA1, ZFHD1,
SBH1, AT1G69800, PP2A, AT1G70000, AT1G70200, AT1G70209, CYCD1;1, AT1G70280, AT1G09177, AT1G70480, ARFA1D, AT1G70590, MIR777, AT1G70650, GH9B1, PGM2, AT1G70949, AT1G70950, AT1G71000, AT1G71080, AT1G71090, AT1G71110, CSN5B, GDPD4, AT1G71350,
U5.12, AT1G71520, SOL1, CK1, AT1G71710, PAB5, AT1G71840, SUC1, SUC5, AT1G72020, AT1G72030, dNK, TFIIIA, AT1G72100, AT1G72190, AT1G72200, AT1G72250, PSY1R, AT1G09307, JAZ6, AT1G72510, HAB1, AT1G72820, NF-YA3, AT1G09363,
AT1G73020, VPS46.2, AT1G73050, LPA3, PEPR1, AT1G73120, AT1G73130, AT1G73170, AT1G73210, AT1G73390, AT1G73480, NUDT21, AT1G73560, AT1G73570, AT1G09393, AT1G09397, AT1G73600, MIR159a, AT1G73740, AT1G73885, AT1G73920, MYB122, AT1G74370, XXT5, AT1G74450,
MYB31, GASA6, EDS16, AT1G74770, AT1G74780, AT1G74800, AT1G74840, PTAC2, AT1G74860, AT1G74929, ORA47, TIFY10B, AT1G75070, BZR1, AT1G75090, AT1G09537, AT1G75170, AT1G09543, AT1G75180, AT1G75190, AT1G75370, BBD1, AT1G75400, UBC16, AT1G09557,
CKX5, AT1G75460, SRS5, AT1G75530, AT1G75590, AT1G75730, AT1G75770, AT1G75970, ERD14, AT1G76380, PUB43, ATL8, AT1G76440, AT1G76450, CP12-3, AT1G76570, AT1G09633, AT1G76590, AT1G76600, AT1G76670, AT1G76878, AT1G09697, SKP2B, ADH1, AT1G77145,
AT1G77200, AT1G77250, AT1G77260, AT1G77270, AT1G77280, APPR6, AT1G77370, AT1G09733, NAC032, AT1G77480, TAPX, AT1G77500, PDIL1-2, AT1G77680, AT1G77682, AT1G77765, AT1G77780, AT1G77800, SULTR1;2, AT1G09773, AT1G78040, AT1G78070, RAP2.4, AT1G78140, AT1G78150,
AT1G78172, AT1G78210, AT1G09793, AT1G78230, AT1G78250, AT1G09803, GRF2, NCED9, SPS1, LZF1, MSL6, GGH2, BEH4, TBL42, AT1G78850, AT1G78895, VHA-A, AT1G78995, PSBR, BRG2, AT1G79150, CYP79C1, ALDH5F1, ALIS5, AT1G79510,
AT1G79520, AT1G79529, GAPCP-1, TMM, CBSX4, PP2-B11, AT1G80130, GA3OX2, AT1G80440, NHO1, PTAC17, AT1G80530, AT1G80610, AT1G80620, HA9, AT1G09987, AT1G80850, J8, RPI2, AT2G01300, PIN4, AT2G01422, HB17, PAHX, WOL,
EMB975, AT2G04125, PQL3, AT2G01920, TET14, AT2G02160, TOM3, PLPB, UTR1, AT2G04335, AT2G03040, AT2G03280, AT2G03290, WRKY3, AT2G03700, AT2G03810, NMD3, AT2G03823, PI4K GAMMA 7, AT2G03980, AT2G04100, LACS8, IBR5, AT2G05160, AT2G05786,
AT2G05790, AT2G05920, AT2G06025, AT2G07000, AT2G05075, AT2G12400, AGT, ALDH6B2, AGL44, AT2G06085, AT2G14247, PIP, VSR3, AT2G14878, AGP9, FUT4, LCR10, AT2G15950, AT2G15960, COR413-PM1, AT2G06615, AT2G16340, AT2G16365, BLH7, ROC3,
MYB7, UBC23, RHA3A, HMGB4, cPT1, STY8, ERD7, AT2G17845, AT2G17850, CSP3, AT2G07015, AT2G17970, AT2G17972, TAF14, HIS1-3, MPK7, AT2G18193, PPa2, AT2G18240, AT2G18340, HB24, AT2G18540, TPS11, AT2G18735, AT2G18740,
PHYB, AT2G18860, AT2G19400, TET2, AT2G19796, AT2G19802, LCR60, AT2G20250, PSAE-2, MUR3, AT2G20560, AT2G20562, AT2G20670, PSB29, MCM10, SYTA, GRP2B, AT2G21130, AT2G21300, FBA1, VHA-A2, AT2G21430, AT2G21520, AT2G21570, APL4,
AT2G21720, AT2G21780, AT2G21820, AT2G21830, SEP2, RKP, AT2G22080, TPPE, MIPS2, AT2G22241, AGP2, AT2G07585, AT2G07595, AT2G22482, AT2G22590, AT2G22760, NAI1, AT2G22790, AT2G22820, AT2G22821, AT2G07850, bZIP6, AT2G22930, SCPL11, AT2G23118,
GH3.3, ICK1, AT2G23790, CNGC6, AT2G23985, ENODL11, ASG1, HHP3, AT2G07975, AT2G07985, AT2G08025, AT2G24360, AT2G24410, AT2G24420, AT2G24440, AFR, AT2G24545, AT2G24625, SDF2, CYP82F1, AT2G25430, AT2G25450, AT2G25460, AT2G25520, AT2G25530,
DBP1, AT2G25625, AT2G25730, AUR2, AT2G25890, ATCTH, AT2G25964, AT2G26110, PEX10, AT2G26355, AT2G26515, AT2G26690, AT2G26692, AGO4, AT2G27180, OTLD1, AT2G27830, AT2G27950, AT2G08255, NCRK, BGAL8, ALB3, CXIP4, AT2G28920, AT2G28940,
GSTU1, AT2G29500, AT2G29510, TUB7, ENOC, AT2G29620, AT2G29628, THIC, PHT4;1, OTP81, AT2G30100, UBA1, AT2G30115, EMB3147, SIP4, AT2G30362, AT2G08395, AT2G30600, GSTF10, AT2G30945, VAR2, AT2G31005, AT2G31010, AT2G31130, ERF15,
CDT1A, AT2G31580, AT2G31585, MRL7-L, AT2G31850, AT2G31940, CYS2, AT2G31981, AT2G32020, AT2G32315, AT2G32320, AT2G32415, AT2G08535, RLP22, ATP3, RLP26, AT2G33180, AT2G08560, AT2G33280, RD20, CPL3, BUBR1, GALS1, AT2G33630, AT2G33640,
AT2G33685, PP2CG1, PHO2, AT2G33830, AT2G34160, AT2G34250, LHB1B2, LHB1B1, AT2G34450, AT2G34460, NF-YA4, WRKY35, AT2G34985, AT2G34990, AT2G35250, AT2G35260, LEA18, AT2G35343, AT2G35345, AT2G08735, FEI2, AT2G08750, AT2G35680, ACX5, SAMTL,
AT2G08775, AT2G35880, EDA12, AT2G36026, AT2G36030, AT2G36200, AT2G08780, ABI5, AT2G36280, AT2G36300, FACE2, SBE2.1, TRM27, LOS2, AT2G36540, AT2G36580, AT2G36630, AT2G36690, GAMMA-TIP, AT2G36895, AT2G08845, TKI1, TRFL8, NF-YB8, AT2G37130,
AT2G37220, AT2G37240, ADK, TTG2, UMAMIT13, AT2G37480, AS1, AT2G37650, TBL15, AT2G37750, AKR4C8, AT2G37880, AT2G37980, AT2G38000, DET2, AT2G38090, AT2G08960, DREB19, AT2G38350, AT2G38410, AT2G38420, AT2G38465, CIPK22, LTP2, AT2G38610,
GAUT7, AT2G38660, AT2G38740, HTA8, AT2G38820, AT2G38905, AT2G08990, AT2G39240, ABCG1, AT2G39420, MTP11, RPL23AA, ACR9, AT2G09060, AT2G09065, AT2G09070, AT2G09075, AT2G39710, RCA, P5CS1, AT2G39865, AT2G39870, AT2G39950, AT2G39980, AT2G09095,
HSPRO2, AT2G40120, FER4, AT2G40310, PYL6, KT2, AT2G40600, RHC1A, AT2G40860, CYSA, MYBC1, CAMBP25, BHLH100, M10, AT2G09250, AT2G41312, WIH2, ERD15, AT2G41475, GPT, AT2G41870, AT2G09355, AT2G09360, AT2G42350, AT2G42360,
AT2G09380, AT2G42750, CSY3, PDF1, AT2G09405, PAR1, MPK20, AT2G42970, AT2G42975, NAC042, PIF4, PAO2, AT2G43120, AT2G43240, AT2G43320, INT1, AT2G09445, AT2G09450, AT2G43540, AT2G43550, SSI2, ARL, AT2G44130, EML4, PEN2,
AT2G44600, RAB6A, MTACP-1, AT2G09535, AT2G44660, AT2G44730, AT2G44735, AT2G44770, DAD1, AT2G09585, AT2G09590, AT2G44920, AT2G44970, AT2G45023, AT2G45030, AT2G45040, ATG8E, AT2G45290, AT2G45300, AT2G09605, AT2G45360, BEN1, LBD18, AT2G09620, AT2G09625,
DHDPS2, FLA8, GRF9, AUR3, AT2G45590, AT2G45610, AT2G45630, AT2G09655, AT2G45720, AT2G45730, PEX11D, DTA2, TRM13, AT2G45910, SK20, AT2G09675, ATI1, AT2G45990, AT2G46000, BRM, AT2G46170, ABIL1, GBF3, AT2G46290, AT2G46300,
AT2G46308, CRF5, PI4K GAMMA 4, AT2G09725, AT2G46520, ARF11, AT2G46550, AT2G46580, RS31a, AT2G46640, AT2G09755, CRK3, PRR9, ZAT, PSI-P, CCA1, AT2G46930, AT2G09765, IAA20, AT2G46995, SDR5, AT2G47150, GolS1, UPB1, AT2G47350,
AT2G47390, CP12-1, MYB12, UNE5, AT2G09915, AT2G09935, AT2G47560, MHX, AT2G47670, AT2G47780, NET3C, AT2G48030, AT3G01060, ENODL16, AT3G00995, AT3G01490, AT3G01516, AT3G01570, AT3G01572, AT3G01580, AT3G01590, AT3G01740, AT3G01055, AT3G01820, AT3G01830,
AT3G01850, AT3G01860, AT3G02010, SRG3, KUP3, AT3G01075, AT3G02120, TMAC2, RGP1, AT3G02315, AT3G02320, COL2, AT3G02390, AT3G02400, ICME-LIKE2, SAMDC, LBD41, MEE31, STE1, PFA-DSP3, MCC1, HSFA1E, AT3G03150, AT3G03160, AT3G03170,
UGP1, AT3G03272, AT3G03280, AT3G03341, AT3G03350, RGL2, AT3G03550, AT3G03620, CS26, BGLU25, AT3G03680, UNE7, AT3G03790, AT3G04040, NAC046, GAPC1, SEC, AT3G04250, AT3G04470, DAN1, WRKY39, IAA16, AT3G04860, AT3G01555, NHX2,
AT3G05160, ATL6, ERCC1, RLP31, ALY2, AT3G05425, AT3G05430, CPA, PLDP2, AT3G01665, AT3G01675, U1.7, AT3G05700, SYP43, AT3G05746, TRM6, INVH, AT3G05830, AT3G05835, ATSK12, RCI2B, AT3G06125, AT3G06150, AT3G06160, AT3G06280,
A/N-InvC, AT3G06590, ACLB-1, AT3G66652, AGL91, AT3G06670, IMPA-1, AT3G06750, AT3G01895, AT3G06780, AT3G06840, AT3G06868, AT3G07090, AT3G07255, AT3G07260, AT3G07310, AT3G07320, AIR12, AT3G07460, AT3G07470, AT3G07480, COL9, p24beta2, AT3G08020, AT3G08530,
KOB1, AT3G08630, S6K2, PK1, AT3G08890, LHCB4.2, AT3G08960, ATERDJ3A, AT3G09140, HY2, MT2A, EXO70H3, AT3G09540, AT3G09550, AT3G09595, RVE8, MCM8, AT3G09670, AT3G09690, RABC2b, AT3G10015, AT3G10020, AT3G10250, AT3G10330, PAL4,
SCPL49, AT3G10415, SPD1, NAC053, APEM9, AT3G10815, AT3G10820, AT3G10915, MSD1, SAG20, DREB2B, PIRL9, AT3G11395, PRA1.A3, PP2CA, DGD1, FLA18, AT3G11770, AT3G11780, AT3G11800, PUB24, ANT1, UBP13, FAD2, RBR1,
AT3G12290, BUG22, AT3G12320, AT3G12470, NF-YC11, AT3G02535, AT3G12510, TRFL9, AT3G02605, AT3G12970, AT3G12977, AT3G13040, AT3G13130, AT3G13310, TBP1, DIN4, AT3G13510, FUS9, AT3G13660, AT3G13670, PRA8, MIR823, AT3G13740, RHD3, AT3G13880,
AT3G13980, ATBRXL2, AT3G14067, HAOX2, AT3G14160, ASIL2, AT3G02895, AT3G14240, AT3G02905, AT3G14280, PAE2, AT3G14330, AT3G14340, AT3G14360, NCED3, GGPS3, AT3G14560, NTMC2T6.2, AT3G14595, AT3G14840, AT3G14870, DJ1A, AT3G03035, AT3G03045, AT3G15250,
AT3G15251, AT3G03075, SPL5, AT3G15280, AT3G15290, AT3G15350, AT3G15351, AT3G15356, AT3G15357, AT3G15420, AT3G15430, NAC3, NAC2, AT3G15520, IAA19, AT3G15548, AT3G15550, MBD11, NAI2, AT3G15980, PDX1.2, PSAH-1, AT3G16160, AAE13, AT3G16175,
AT3G03225, AT3G16210, DELTA-TIP, AT3G16510, AT3G16800, AT3G03375, TPR2, AT3G16850, AAE7, AT3G16940, AT3G16990, UBC32, HCF107, AT3G03455, AT3G17250, AT3G17680, CNGC19, PAP17, AT3G17800, PYD1, JAZ3, AT3G18060, BGLU44, AT3G03635, AT3G18170,
BTS, AT3G18350, AT3G18360, AT3G18362, AT3G03725, AT3G03735, NUC-L2, AT3G18620, WNK6, LPAT5, AT3G18860, AT3G18915, AT3G18950, MEF20, ETP1, AT3G19100, PREP1, PARC6, AT3G19540, BUB3.1, AT3G03875, AT3G19690, AT3G19970, PUM5, AT3G20300,
AT3G20340, PAP18, DDL, AT3G20555, AT3G20640, AT3G20710, AT3G20720, AT3G20820, NF-YA9, PSBTN, RBL, BBX32, 4CL5, GLTP3, AT3G21620, UGT71B6, AT3G21781, PEX22, CYCP2;1, AT3G22100, IQD5, POP2, AOX1A, AT3G22440, AT3G22670,
ELIP1, AT3G22845, AT3G22910, AT3G22970, AT3G23080, TDR1, EDA6, RTFL13, DVL21, BAM1, GATA1, GFAT, AT3G24190, VRN5, AT3G04685, MSH7, MBF1C, AT3G24518, AT3G04775, AT3G24612, AT3G24614, AT3G24615, AT3G24840, AT3G24929, AT3G25400,
GLYR1, LAG1, AT3G25700, AT3G25880, NIMIN-2, AT3G26000, AT3G04995, AT3G26135, AT3G26395, EIF4B1, AT3G26440, AT3G26512, AT3G26580, AT3G26612, AT3G26910, YSL6, AT3G27090, AT3G27210, AT3G27330, AT3G27360, SDH2-1, SGF29a, AT3G27470, AT3G27680, AT3G27809,
MYB21, AT3G27870, KLCR2, TBL22, AT3G28430, AT3G28690, AT3G28695, AT3G28700, MYB30, AT3G29075, PHS1, AFP3, AT3G05945, AT3G30165, MYB121, AT3G06045, AT3G30300, AT3G30305, AT3G30460, DAYSLEEPER, AT3G43110, TES, AT3G44100, NEK6, NIT1,
AT3G44326, AT3G44380, KP1, AT3G45230, AT3G45310, TET3, AT3G45638, MPK3, AT3G45730, AT3G07315, HTB9, AT3G46450, ACT12, TRFL1, RDUF1, AT3G46630, PCL1, ftsh7, AT3G47080, AT3G47160, PLC8, AT3G07705, AT3G47295, ASN1, AT3G47341,
AT3G07765, LHCA4, AT3G47580, PYE, ALDH2B4, EDS1, AT3G48115, AT3G48120, AT3G48440, AT3G48515, KING1, AT3G48800, AT3G48810, AT3G48820, AT3G48830, AT3G48980, AAE3, AT3G49070, AT3G49220, AT3G49270, NAC062, AT3G49540, AT3G49796, AT3G49820, AT3G49830,
ARLA1C, AT3G49930, MYB77, CYCD3;3, HEC2, AT3G50380, AT3G08125, AT3G08130, KRP2, AT3G50685, AT3G50690, AT3G50800, AT3G08165, PSBO2, COR413-PM2, AT3G50845, AT3G50850, AT3G50860, AT3G50910, LPPepsilon1, XERO1, AT3G51000, AT3G51230, F3H, AT3G08190,
AT3G51360, AT3G51370, AT3G51470, AT3G51530, AT3G51540, AT3G51750, ATG2, EM1, G4, SAC8, CAX3, AT3G51890, AT3G51930, AT3G51980, AT3G51990, NRPB11, AT3G52100, AT3G08230, AT3G52105, AT3G52110, GR1, AT3G52220, AT3G52230, OFP6, AT3G52526,
MDAR1, AT3G52990, PP2-A15, AT3G53170, NodGS, AT3G53380, AT3G53390, AT3G53400, AT3G53470, TRM19, Fes1B, AT3G53830, AT3G54000, HCEF1, AT3G54360, AT3G54363, AT3G54366, AT3G54390, AT3G08390, AT3G08395, AT3G54440, AT3G54460, AT3G08405, AT3G54500, AT3G54510,
BZIP25, AT3G54625, AT3G54680, PHT1;7, CDT1B, AT3G08415, AT3G54760, AT3G08430, AT3G08435, LHCA1, PDIL1-3, AT3G08455, AT3G08465, AT3G55410, AT3G55430, TPI, AT3G55570, P5CS2, AT3G55780, AT3G55795, SBPASE, EPC1, AT3G56050, AT3G56080, AT3G56085,
FER3, AT3G56140, AT3G56160, CAN, AT3G56260, AT3G56270, AT3G56320, AT3G56330, AT3G56350, AT3G56360, AT3G56370, HIT3, AT3G56580, UMAMIT10, AT3G56880, AT3G08785, PSRP5, AT3G56920, AT3G08795, CRD1, AT3G08815, AT3G08825, ARR9, AT3G57060, AT3G57062,
AGL16, AT3G57380, AT3G08925, AT3G57540, NAGK, AT3G57570, SCE1, AT3G09025, AT3G58060, PDCB5, AT3G58110, AT3G09135, AT3G58540, AT3G58640, CSY2, AT3G58760, PAO3, AT3G09185, PIL6, PRN, AT3G59340, AT3G59350, AT3G59440, AT3G59470, AT3G59490,
AT3G59500, AT3G59580, AT3G59660, AT3G59670, AT3G59765, SAC9, AT3G59780, LETM1, AT3G59940, AT3G60090, AT3G60150, DL1E, AT3G60200, AT3G60238, SHOT1, AT3G09425, AT3G09435, AT3G60540, ATG8G, AT3G60690, AT3G60780, AT3G09495, FLA10, AT3G60910, AT3G60966,
AT3G60980, MYB17, AT3G61260, AT3G61420, PIP1A, SYP73, BRH1, AT3G61560, SLD1, AT3G61610, RRP41, CRF6, AGP20, AT3G61680, AT3G61690, AT3G61826, AT3G61829, RS31, AT3G61870, AT3G61960, PIL2, AT3G62110, AT3G62120, LCD, AT3G62140,
ABCB21, AT3G62260, AT3G62430, SAF1, AT3G62450, AT3G09815, AT3G62590, ATERDJ3B, AT3G09825, AT3G09835, AT3G62615, AT3G62630, AT3G62640, AT3G62695, ABCC14, AT3G62940, AT3G62970, TIR1, EDL3, AT3G63070, OEP6, FAP1, TKL, BIL4, AT3G63340,
AT-HSFA7B, TRM5, AT3G63460, scpl40, AT3G63480, EMB3126, TTA2, AT3G63510, CCD1, AT4G03585, ANTR2, BAM2, AT4G00530, NAD-ME2, AT4G00580, AT4G03665, KEA2, FRI, AT4G00700, AT4G00750, AT4G00810, AT4G00840, GIF3, CRK41, AT4G00990,
AT4G03805, AT4G03815, PYL7, AT4G03845, ADNT1, GBF2, AT4G01150, AT4G01240, AT4G01280, AT4G01400, AT4G01410, NTM1, NAC069, AT4G01590, AT4G01593, AT4G01610, AT4G01670, AT4G01671, AT4G03955, WRKY47, AGY1, KCO5, AT4G01860, AT4G01865, AT4G01870,
AT4G01880, AT4G01883, AT4G01930, AT4G01935, NFU1, AT4G04035, AT4G02005, AT4G02110, AT4G02120, GATL6, AT4G04065, SUS3, AT4G02370, XT2, NET1C, UBQ14, AT4G04335, AT4G03010, AT4G03030, AT4G03100, GRH1, AT4G03200, SRF3, AT4G04625, RMA1,
TPC1, FIB, RbcX1, ATPC1, AT4G04690, CLS, GSL1, FBS3, NDB2, UBQ11, AT4G05070, AT4G05071, PSBQ-2, UBQ10, AT4G06534, RAP2.9, AT4G07408, AT4G08230, FBW2, AT4G09035, AT4G05695, AT4G09060, AT4G09500, AT4G09630, AT4G09649,
ATPD, TT8, CYTC-2, AT4G05810, AT4G10730, AT4G05815, AT4G10740, AT4G10750, AT4G10820, AT4G10910, UGE5, AT4G10970, BTI2, MPK5, AT4G11350, RHA1A, AT4G11560, AT4G11570, GPX6, AT4G11800, MIR8172, PLDGAMMA2, AT4G11845, AGL14, AT4G12005,
AT4G12070, AT4G05965, AT4G12130, CYP706A4, AT4G12410, TPPF, AT4G12690, scpl20, AT4G12990, AT4G13010, AT4G13160, AT4G06010, AT4G06015, AT4G13245, NYC1, SUVH9, AT4G13495, AT4G13530, GR-RBP2, HOG1, AT4G14000, SBP1, AT4G14260, AT4G14270, AT4G14290,
AT4G14300, AT4G14310, AT4G14315, AT4G14420, AT4G14490, AT4G14500, AT4G14530, NF-YB3, IAA14, AT4G14620, ELIP2, AT4G14720, AT4G14730, AT4G14805, AT4G14810, MIR780, AT4G14900, AT4G14930, TUA6, MAPR4, AT4G15070, AT4G15075, FAR1, AT4G15140, ABCG42,
AT4G06295, BBX30, AT4G15470, CLA1, AT4G06335, AT4G16105, AT4G16146, AT4G16150, AT4G16155, ATOEP16-2, AT4G16180, AT4G16190, OPT3, AT4G16380, AT4G16442, AT4G16490, AT4G16500, AT4G16510, RGF6, AT4G16545, AT4G16560, PGSIP8, AT4G16640, AT4G16650, AT4G16660,
AT4G16680, ACX1, PLA-I{beta]2, AT4G16980, AT4G16983, AT4G17240, AT4G17243, AT4G17245, AT4G17280, NS1, G2484-1, AT4G17420, ERF-1, RAB1C, AT4G17540, G3Pp4, AT4G17560, AT4G17610, AT4G17612, CBL1, AT4G17720, SYP23, AT4G17765, AGD8, SSP4b,
AT4G18150, WRKY28, AT4G18230, SS4, AT4G18520, AT4G18530, CIPK12, AT4G18810, AT4G18815, BEH3, AT4G18920, AtS40-3, EDR2, AT4G19110, AT4G19220, CYP707A1, AT4G19390, MIR168a, AT4G19450, AT4G19550, CYCT1;2, AK-HSDH II, AT4G20880, AT4G21060, AT4G21170,
ATERDJ2B, ATK1, PSBQA, AT4G06995, AT4G21310, HSA32, B70, FBS2, AT4G21515, SPHK1, AT4G21570, AT4G21740, AT4G21930, KT2/3, ISU1, AT4G22240, APT3, TPPG, MYB85, AT4G22730, SMO1-2, LDOX, PGR5-LIKE A, NYE1, PYR4,
TRM11, AT4G23050, AT4G07110, GSH1, AT4G23490, AT4G23620, BTI1, CDPK6, CHX17, CRF2, AT4G23910, UGE2, AT4G07235, AT4G07240, AT4G24100, AT4G24110, SHD, AT4G07250, WRKY7, AFB4, CIPK8, AT4G24480, FC2, AT4G24760, ECIP1,
AT4G07285, AT4G24805, TPD1, AT4G07385, CBF2, CBF1, SLK1, ACYB-2, AT4G25580, AT4G25620, AT4G25670, AT4G25680, AT4G25690, AT4G25800, CIL, PIRL8, RPS2, BGAL12, AT4G26450, WIP1, SHV3, MAP65-2, AT4G26770, MAPKKK16, AT4G26910,
BBX28, AT4G07805, AT4G27350, AT4G27360, RD26, PORB, AT4G07865, AT4G27510, AT4G27657, AT4G27720, AT4G27840, AT4G27845, MTM1, CRF4, EXPB3, RMA2, AT4G28290, AT4G28440, CKL6, RIC7, MRL7, ABCB23, IAA11, PSB28, AT4G28703,
YUC8, PSAE-1, AT4G28755, AT4G29000, AT4G29103, SNF7.1, PFK1, AT4G29310, DER1, AT4G29440, AT4G29960, AT4G30060, VEL1, AT4G30240, AT4G30500, AT4G30620, AT4G30630, AT4G30780, HHP2, SIP3, AT4G30970, MIR156b, AT4G30975, AT4G08415, AT4G31130,
AT4G31270, AT4G31290, AT4G31310, AT4G31340, AT4G31510, WIN2, AT4G08585, AT4G08595, AT4G31960, AT4G32105, AT4G32290, CESA1, AT4G32480, AT4G32750, AT4G32760, AT4G32765, VTE1, AT4G32870, GAMMA-VPE, GLDP1, AT4G33080, AT4G08775, FAB1A, AT4G33467, KUP5,
AT4G33540, AT4G08815, AT4G33660, AT4G33666, AT4G33905, AT4G33910, AT4G33920, AT4G33980, ABF3, MBR2, AT4G34220, CAD5, ALDH3I1, AT4G34270, AT4G34280, AT4G08965, AT4G34320, HDR, AT4G34360, AT4G08985, RRTF1, AT4G34450, AT4G34480, CAP1, GBF6,
ADC2, ROC5, AT4G34920, AT4G09125, LOG5, HCF244, CLC-E, AKR2, PIRL4, AT4G09155, NTL9, AT4G35840, AT4G35850, FBS4, AT4G35940, AT4G36010, SFH12, AT4G36520, AT4G36600, PMT6, AT4G09365, HVA22K, AT4G09375, GBF1, AT4G36770,
BEH2, AT4G36820, AT4G36850, AT4G09415, AT4G09445, AT4G36945, AT4G36960, ACD2, AT4G37220, MYB73, AT4G37380, BRU6, KAI2, AT4G37480, AT4G37550, HLS1, AT4G09515, ACA2, PCK1, AT4G37895, AT4G38060, AT4G38213, AQI, AT4G38660, AT4G38670,
GRP2, AT4G38700, AT4G09755, AT4G38810, AT4G38905, AT4G38932, AT4G38940, AT4G38950, BBX19, FBA2, RD19, SHL1, APL3, CAD9, AT4G39360, PLS, AT4G39404, AT4G39530, SK2, AGT2, AT4G39670, AT4G39700, PLAT1, TPPH, MIPS1,
AT4G39838, AT4G39925, AT4G39930, AKN2, AT4G39952, AT4G09985, AT4G39985, RABA4B, AT4G40011, AT4G40065, AT4G40070, AT5G01075, AT5G00735, AT5G01200, AT5G01260, CPL2, AT5G01420, AIRP2, FER1, AT5G01760, CIPK15, SR1, AT5G01850, AT5G01880, AT5G01881,
AT5G01990, AT5G02000, SIS, AT5G02090, UNE18, OHP, FHL, AT5G02230, ABCI20, AT5G02280, AT5G02350, MT2B, AT5G02430, AT5G00855, Hsp70-2, AT5G02650, GSTL3, PRR7, AT5G02815, RHL2, AT5G02860, UPL4, AT5G02940, AT5G02950, IMPA-9,
LPPgamma, AT5G03140, P58IPK, DIP2, UBQ3, AT5G03250, AT5G03285, IDH-V, AT5G03330, ATMDAR2, PTL, CPSRP54, AT5G04000, AT5G04090, AT5G04250, AT5G04270, AT5G04460, AT5G04500, SIR, AT5G00985, AT5G04885, NOL, AT5G05200, AT5G05210, AT5G05250,
AT5G05330, AT5G05370, PRA1.B3, AT5G05400, DREB2A, AT5G05480, SYN1, PIRL1, UGT76C2, UGT76C1, AT5G05965, GPAT7, AT5G06370, AT5G06380, UBP12, LEA4-5, AT5G06970, AT5G06980, RBL3, XBAT33, AT5G01385, ML4, GDH2, AT5G07620, GUS2,
DGK1, TOM5, AT5G08050, AT5G01475, AT5G08139, AT5G08240, FTRA2, AT5G08630, FLS1, AT5G08670, AT5G08680, ATAF2, AT5G01615, AT5G09225, SRT2, EICBP.B, U2.5, MTHSC70-2, AT5G09620, AT5G09760, AT5G10070, AT5G10080, AT5G01655, FLC, MIPS3,
AT5G10190, AT5G10290, MES5, AGP4, AT5G10435, AT5G01825, AT5G10730, AT5G10740, AT5G10745, AT5G10750, MIR156d, AT5G10946, KNAT4, AT5G11090, AT5G11420, EMF1, AT5G11550, AT5G11560, AT5G11565, AT5G11650, AT5G11700, AT5G11710, AT5G11730, AT5G11970, AT5G12043,
NF-YA1, AT5G12930, AT5G12940, AT5G13100, AT5G01985, AT5G01995, AT5G02015, AT5G02075, GUN5, PDAT, SIG4, AT5G13760, TT4, KNU, AT5G14290, CXE16, AT5G14370, AT5G14500, AT5G02265, SK13, AT5G14690, CA2, FDH, AT5G14880, SAG101,
BNQ2, TDP1, AT5G15175, AT5G15180, AT5G15190, CASP5, AT5G02355, AT5G02375, AT5G02395, EDL1, CLPB3, AT5G15500, AT5G15510, AT5G15570, SP1L4, RGP2, SEP1, TBL19, AT5G15910, AT5G15950, KIN2, AT5G16010, GRF5, AT5G16060, AT5G16090
